Organism: Mus musculus
Source: miEAA, miRTarBase mature

microRNAs (16):
mmu-miR-188-5p, mmu-miR-204-5p, mmu-miR-211-5p, mmu-miR-3069-5p, mmu-miR-3071-5p, mmu-miR-344g-3p, mmu-miR-3473d, mmu-miR-34a-5p, mmu-miR-34b-5p, mmu-miR-34c-5p, mmu-miR-449a-5p, mmu-miR-449b, mmu-miR-449c-5p, mmu-miR-484, mmu-miR-5110, mmu-miR-674-5p

microRNA set: Ubp1
